Organism: Homo sapiens
Source: Harmonizome dataset COSMIC Cell Line Gene CNV Profiles
Set type: cell line
Association: gene-cell line associations by copy number variation of gene across cell lines
Measurement: copy number variation by microarray

High copy number (55):
- SPATA4 (spermatogenesis associated 4)
- SPCS3 (signal peptidase complex subunit 3)
- SDAD1 (SDA1 domain containing 1)
- ASB5 (ankyrin repeat and SOCS box containing 5)
- WDR17 (WD repeat domain 17)
- PPBP (pro-platelet basic protein)
- PRKCE (protein kinase C epsilon)
- CRIPT (CXXC repeat containing interactor of PDZ3 domain)
- PPBPP2 (pro-platelet basic protein pseudogene 2)
- PIGF (phosphatidylinositol glycan anchor biosynthesis class F)
- SIX3 (SIX homeobox 3)
- CXCL5 (C-X-C motif chemokine ligand 5)
- EPAS1 (endothelial PAS domain protein 1)
- RHOQ (ras homolog family member Q)
- SIX2 (SIX homeobox 2)
- CXCL3 (C-X-C motif chemokine ligand 3)
- DCLK2 (doublecortin like kinase 2)
- TMEM247 (transmembrane protein 247)
- CAMKMT (calmodulin-lysine N-methyltransferase)
- PF4 (platelet factor 4)
- ATP6V1E2 (ATPase H+ transporting V1 subunit E2)
- MCFD2 (multiple coagulation factor deficiency 2, ER cargo receptor complex subunit)
- SRBD1 (S1 RNA binding domain 1)
- TTC7A (tetratricopeptide repeat domain 7A)
- ZFP36L2 (ZFP36 like 2 zinc finger CCCH-type)
- THADA (THADA armadillo repeat containing)
- GSX2 (GS homeobox 2)
- CHIC2 (cysteine rich hydrophobic domain 2)
- RPL21P44 (ribosomal protein L21 pseudogene 44)
- PDGFRA (platelet derived growth factor receptor alpha)
- LRBA (LPS responsive beige-like anchor protein)
- SOCS5 (suppressor of cytokine signaling 5)
- GPM6A (glycoprotein M6A)
- CALM2 (calmodulin 2)
- STPG4 (sperm-tail PG-rich repeat containing 4)
- MMP3 (matrix metallopeptidase 3)
- DYNC2H1 (dynein cytoplasmic 2 heavy chain 1)
- MMP8 (matrix metallopeptidase 8)
- MMP1 (matrix metallopeptidase 1)
- ANGPTL5 (angiopoietin like 5)
- MMP10 (matrix metallopeptidase 10)
- MMP12 (matrix metallopeptidase 12)
- MMP13 (matrix metallopeptidase 13)
- MMP27 (matrix metallopeptidase 27)
- WTAPP1 (WTAP pseudogene 1)
- DCUN1D5 (defective in cullin neddylation 1 domain containing 5)
- CEP126 (centrosomal protein 126)
- BIRC3 (baculoviral IAP repeat containing 3)
- YAP1 (Yes1 associated transcriptional regulator)
- BIRC2 (baculoviral IAP repeat containing 2)
- MMP7 (matrix metallopeptidase 7)
- CFAP300 (cilia and flagella associated protein 300)
- TMEM123 (transmembrane protein 123)
- MMP20 (matrix metallopeptidase 20)
- SNORA51 (small nucleolar RNA, H/ACA box 51)

Low copy number (7):
- COBLL1 (cordon-bleu WH2 repeat protein like 1)
- SLC38A11 (solute carrier family 38 member 11)
- OR52N5 (olfactory receptor family 52 subfamily N member 5)
- PDE4D (phosphodiesterase 4D)
- CNTNAP3B (contactin associated protein family member 3B)
- OR52N1 (olfactory receptor family 52 subfamily N member 1)
- BTNL3 (butyrophilin like 3)

Set: RO82-W-1
